Hypertension, Renovascular
Homo sapiens, Harmonizome dataset CTD Gene-Disease Associations

Link: http://ctdbase.org/detail.go?type=disease&acc=MESH:D006978
Set type: disease
Association: gene-disease associations by manual literature curation
Measurement: association by literature curation

Genes (18):
- NOS3 (nitric oxide synthase 3)
- REN (renin)
- EDN1 (endothelin 1)
- CCL2 (C-C motif chemokine ligand 2)
- NPPB (natriuretic peptide B)
- COL1A1 (collagen type I alpha 1 chain)
- ACE (angiotensin I converting enzyme)
- SERPINE1 (serpin family E member 1)
- MYH7 (myosin heavy chain 7)
- TGFB1 (transforming growth factor beta 1)
- VCAM1 (vascular cell adhesion molecule 1)
- TNF (tumor necrosis factor)
- CCN2 (cellular communication network factor 2)
- NPPA (natriuretic peptide A)
- FASLG (Fas ligand)
- NFKB1 (nuclear factor kappa B subunit 1)
- SOD1 (superoxide dismutase 1)
- AGTR1 (angiotensin II receptor type 1)
